Organism: Homo sapiens
Source: HGNC gene groups

Members (3):
- LMNA (lamin A/C)
- LMNB1 (lamin B1)
- LMNB2 (lamin B2)

Gene group: Lamins (LMN)
Nuclear lamins (not to be confused with laminins ), also known as Class V intermediate filaments, are fibrous proteins providing structural function and transcriptional regulation in the cell nucleus. Nuclear lamins interact with membrane-associated proteins to form the nuclear lamina on the interior of the nuclear envelope. They are involved in the breakdown and reformation of the nuclear envelope during mitosis, as well as the positioning of nuclear pores.
Identifier: HGNC group 612
Parent terms: subgroup of Intermediate filaments
